GO term: SA node cell action potential
Species: Bos taurus
Database: Gene Ontology annotations
Description: An action potential that occurs in a sinoatrial node cardiac muscle cell.
Identifier: GO:0086015
Synonyms: SA node cardiac muscle cell action potential; SAN cardiac muscle cell action potential; sinoatrial node cardiac muscle cell action potential
Parent terms: is a cardiac muscle cell action potential; part of SA node cell to atrial cardiac muscle cell signaling
Child terms with annotated genes: membrane depolarization during SA node cell action potential (2); membrane repolarization during SA node cell action potential (1)
Aspect: biological process
Evidence codes: IEA electronic annotation

Genes annotated directly (3):
- HCN4 (hyperpolarization activated cyclic nucleotide gated potassium channel 4): involved in, IEA
- SCN3B (sodium voltage-gated channel beta subunit 3): involved in, IEA
- SCN5A (sodium voltage-gated channel alpha subunit 5): involved in, IEA

Further genes annotated to more specific terms (1):
- KCNA5 (potassium voltage-gated channel subfamily A member 5)
